microRNA set: positive regulation of fibroblast proliferation (GO:0048146)
Species: Homo sapiens
Database: miEAA, GO Annotations mature

microRNAs (1):
hsa-miR-17-3p
